# L-amino acid transmembrane transporter activity

Organism: Xenopus tropicalis
Source: Gene Ontology annotations
Aspect: molecular function
Evidence codes: IBA biological aspect of ancestor; IEA electronic annotation

Enables the transfer of an L-amino acid from one side of a membrane to the other. L-amino acids are the L-enantiomers of amino acids.

Genes annotated directly (2):
- slc1a4 (solute carrier family 1 (glutamate/neutral amino acid transporter), member 4): enables, IEA
- ctns (cystinosin, lysosomal cystine transporter): enables, IEA

Genes annotated directly: enables, IBA (19):
- slc38a9 (solute carrier family 38 member 9)
- LOC100485192 (cystine/glutamate transporter)
- XB985134 (provisional ortholog of solute carrier family 7 member 6)
- slc7a5 (solute carrier family 7 member 5)
- LOC100495877 (solute carrier family 7 member 13)
- slc7a10 (solute carrier family 7 (neutral amino acid transporter light chain, asc system), member 10)
- slc38a4 (solute carrier family 38 member 4)
- LOC100492274
- slc38a8 (solute carrier family 38 member 8)
- LOC101735172
- slc32a1 (solute carrier family 32 member 1)
- slc43a1 (solute carrier family 43 member 1)
- slc38a10 (solute carrier family 38 member 10)
- slc7a15 (solute carrier family 7 (cationic amino acid transporter, y+ system), member 15)
- slc7a7 (solute carrier family 7 (amino acid transporter light chain, y+L system), member 7)
- slc38a11 (solute carrier family 38 member 11)
- slc7a13 (solute carrier family 7 (anionic amino acid transporter), member 13)
- slc7a8 (solute carrier family 7 member 8)
- slc43a2 (solute carrier family 43 (amino acid system L transporter), member 2)

Further genes annotated to more specific terms (44):
slc25a29, slc38a1, slc17a8, slc25a22l, slc16a10, slc38a6, slc1a5, slc15a4, slc7a2, MGC69309, slc1a2, slc36a4, slc16a2, slc6a20, slc25a15.2, LOC100495907, slc25a18, slc38a5, slc25a22, slc66a1, slc7a1, slc7a3, slc25a13, mfsd12, slc17a7,
MGC108450, slc66a1l, slc7a9, slc1a3, LOC100496635, slc7a6, slc1a6, slc7a2.2, slc7a11, slc1a1, slc17a6, LOC100496215, slc1a7, XB5947741, slc36a1, slc38a2, slc38a3, slc25a12, slc38a7

Identifier: GO:0015179
Parent terms: is a amino acid transmembrane transporter activity; is a carboxylic acid transmembrane transporter activity
Child terms with annotated genes: L-ornithine transmembrane transporter activity (6); L-histidine transmembrane transporter activity (2); L-tyrosine transmembrane transporter activity (2); L-glutamate transmembrane transporter activity (16); L-alanine transmembrane transporter activity (3); L-asparagine transmembrane transporter activity (2); L-aspartate transmembrane transporter activity (6); L-cystine transmembrane transporter activity (2); L-glutamine transmembrane transporter activity (6); L-isoleucine transmembrane transporter activity (1); L-lysine transmembrane transporter activity (9); L-leucine transmembrane transporter activity (1); L-methionine transmembrane transporter activity (1); L-phenylalanine transmembrane transporter activity (3); L-proline transmembrane transporter activity (3); L-serine transmembrane transporter activity (1); L-threonine transmembrane transporter activity (1); L-tryptophan transmembrane transporter activity (2); L-cysteine transmembrane transporter activity (2); L-arginine transmembrane transporter activity (6)
